Organism: Mus musculus (genes given as human orthologs)
Source: Harmonizome dataset MPO Gene-Phenotype Associations
Set type: phenotype
Association: gene-phenotype associations from phenotyping studies of knockout mice
Measurement: association by various assays depending on phenotype

Genes (194):
SCD, TMEM79, SFN, SOX18, CASP14, ERCC5, ITGB4, DIAPH1, TNFRSF1A, FECH, STAG1, MIR205, B4GALT1, DGAT1, RYR1, ERCC8, ITGB2, SNAP25, PBX1, TBK1, KRT16, CD47, CAMK2A, ATE1, ITGA6,
PLCD1, E2F1, ERCC1, GADD45A, ZFPM2, LORICRIN, MLH1, FBN1, SLC27A4, POLH, HOXB8, NSDHL, GFRA2, PTPN6, EAF2, OED, ATP2C1, ALOX12B, IL36RN, RO60, TTC7A, ABCA12, GCNT2, KAT6A, MSH6,
DCN, TAL1, FOXN1, ERCC6, UROS, LDLR, GLI3, CRH, PPARD, DSG4, TNK1, MSH2, EDARADD, ZDHHC21, KRT71, NFKBIZ, NOTCH2, JMJD6, FGF23, FASLG, LEF1, LUM, PPP1R13B, RAD23B, KRAS,
CD34, RB1, IL17RE, PAQR3, SPINK1, GNAS, FGF10, NEU1, RXRA, PAK1IP1, MME, ERCC2, ATP2A2, GJA1, TOM1L2, CYLD, TNFRSF1B, LRIG1, ALX4, EGR1, AURKB, NPRL3, KRT14, IL1RN, MPV17,
PSEN1, ENPP1, RINT1, THBS1, KCNJ1, LBR, MORF4L1, KL, PRKCA, APC, VDR, COL17A1, PDGFB, PDGFRA, DDB2, IL17C, SLC9A1, OVOL1, XPC, TP63, NTF4, EDA, DPT, NQO2, HTT,
CDK11A, GBA1, GFRA1, GSTP1, SLC12A1, TPH2, FGFR2, XPA, AHR, FAS, HR, CTSV, SMAD7, ERRFI1, COL5A1, NFKBIA, NQO1, SREBF2, PRKCH, RUNX1, PTCH1, CLEC1B, SCG5, RNF8, LSR,
HMGN1, FLG, IL17RA, TWF1, CALCRL, KMT2A, JDP2, PDX1, GNRH1, LACTB2, ADAMTS2, ARRDC3, ANGPT2, PKD1, KIFAP3, FLVCR1, RELB, ORAI1, LPAR4, MECOM, PLVAP, KRT9, POLD1, SOS1, SC5D,
GRM1, CDKN2A, ELOVL4, CST6, ATP7A, SHARPIN, CDKN1A, TIE1, MAPKAPK5, RAG1, TP53, TWIST2, CHUK, RIPK4, DNM1L, COL1A1, ABCG2, CYP7A1, TBX1

Gene list: abnormal skin condition
any anomaly in the state or quality of the skin (Mammalian Phenotype Ontology, MP_0001191)
Link: http://www.informatics.jax.org/searches/Phat.cgi?id=MP:0001191
